MGST3 (Homo sapiens): relations recorded in curated interaction databases

MGST3 interacts with AAR2 (BioGRID) [PMID 28515276]; AARS2 (IntAct) [PMID 29568061]; ABCD3 (IntAct/BioGRID) [PMID 29568061]; ABHD10 (IntAct) [PMID 29568061]; ACAA2 (IntAct) [PMID 29568061]; ACADM (IntAct) [PMID 29568061]; ACADSB (IntAct) [PMID 29568061]; ACADVL (IntAct) [PMID 29568061]; ACAT1 (IntAct) [PMID 29568061]; ACOT1 (IntAct) [PMID 29568061]; ACOT2 (IntAct) [PMID 29568061]; ACOT9 (IntAct/BioGRID) [PMID 29568061, 31536960]; AFG3L2 (IntAct/BioGRID) [PMID 29568061]; AGPAT4 (IntAct/BioGRID) [PMID 32296183]; AGTRAP (IntAct/BioGRID) [PMID 32296183]; AK3 (IntAct) [PMID 29568061]; AK4 (IntAct) [PMID 29568061]; AKAP1 (IntAct/BioGRID) [PMID 29568061]; ALAS1 (IntAct) [PMID 29568061]; ALDH1B1 (IntAct) [PMID 29568061]; ALDH2 (IntAct) [PMID 29568061]; ALDH4A1 (IntAct) [PMID 29568061]; ANGEL2 (IntAct) [PMID 29568061]; ANKRD34C (BioGRID) [PMID 31536960]; APLNR (BioGRID) [PMID 33961781].
MGST3 interacts with APOD (IntAct/BioGRID) [PMID 32296183]; APOL2 (IntAct/BioGRID) [PMID 32296183]; APP (IntAct/BioGRID) [PMID 25959826]; AQP1 (IntAct/BioGRID) [PMID 32296183]; AQP10 (IntAct/BioGRID) [PMID 32296183]; AQP3 (IntAct/BioGRID) [PMID 32296183]; ARL6IP1 (IntAct/BioGRID) [PMID 32296183]; ARL6IP6 (IntAct/BioGRID) [PMID 32296183]; ATAD3A (IntAct) [PMID 22453275]; ATP2A3 (BioGRID) [PMID 33961781]; ATP5F1B (IntAct) [PMID 29568061]; ATP5F1C (IntAct/BioGRID) [PMID 29568061, 31536960]; ATP5MF (BioGRID) [PMID 31536960]; ATP5MK (BioGRID) [PMID 31536960]; ATP5PB (IntAct) [PMID 29568061]; ATP5PD (IntAct/BioGRID) [PMID 29568061]; ATP5PF (IntAct/BioGRID) [PMID 29568061]; ATP5PO (IntAct/BioGRID) [PMID 29568061]; ATP6V0A1 (IntAct/BioGRID) [PMID 28514442]; ATP6V1C1 (BioGRID) [PMID 22939629]; ATPAF1 (IntAct) [PMID 29568061]; ATPAF2 (IntAct) [PMID 29568061]; BCKDHA (IntAct/BioGRID) [PMID 29568061, 31536960]; BCL2L13 (IntAct/BioGRID) [PMID 29568061]; BET1 (IntAct/BioGRID) [PMID 32296183].
MGST3 interacts with BIRC6 (IntAct/BioGRID) [PMID 28514442, 29568061, 33961781]; BMP10 (IntAct/BioGRID) [PMID 32296183]; BSG (IntAct/BioGRID) [PMID 29568061]; C11orf24 (IntAct/BioGRID) [PMID 32296183]; C14orf180 (IntAct/BioGRID) [PMID 32296183]; C3orf52 (IntAct/BioGRID) [PMID 32296183]; C8orf82 (IntAct) [PMID 29568061]; CACNG1 (IntAct/BioGRID) [PMID 32296183]; CANX (BioGRID) [PMID 31536960]; CARS2 (IntAct) [PMID 29568061]; CCNC (IntAct/BioGRID) [PMID 25416956]; CCNF (BioGRID) [PMID 36114006]; CDCA3 (IntAct/BioGRID) [PMID 29568061]; CDIPT (IntAct/BioGRID) [PMID 32296183]; CDK5RAP1 (IntAct) [PMID 29568061]; CFTR (IntAct) [PMID 36012204]; CGGBP1 (IntAct) [PMID 29568061]; CGRRF1 (BioGRID) [PMID 33961781]; CHCHD2P9 (IntAct) [PMID 29568061]; CHCHD3 (IntAct/BioGRID) [PMID 29568061]; CLCA4 (BioGRID) [PMID 32296183]; CLPP (IntAct) [PMID 29568061]; CLPX (IntAct) [PMID 29568061]; CLRN1 (IntAct/BioGRID) [PMID 32296183]; CLUAP1 (BioGRID) [PMID 29615496].
MGST3 interacts with CMTM5 (IntAct/BioGRID) [PMID 32296183]; CNTRL (IntAct/BioGRID) [PMID 26638075]; COA3 (BioGRID) [PMID 31536960]; COPS5 (BioGRID) [PMID 31950832]; COX4I1 (IntAct/BioGRID) [PMID 29568061, 31536960]; COX5A (BioGRID) [PMID 31536960]; COX5B (IntAct) [PMID 29568061]; COX6C (BioGRID) [PMID 31536960]; COX7A2L (BioGRID) [PMID 31536960]; COX7C (BioGRID) [PMID 31536960]; COX8A (BioGRID) [PMID 31536960]; CREB3L1 (IntAct/BioGRID) [PMID 32296183]; CTSA (BioGRID) [PMID 32296183]; CYB5R3 (BioGRID) [PMID 31536960]; CYBC1 (IntAct/BioGRID) [PMID 32296183]; CYC1 (BioGRID) [PMID 31536960]; DAP3 (IntAct) [PMID 29568061]; DARS2 (IntAct) [PMID 29568061]; DDRGK1 (BioGRID) [PMID 32807901]; DECR1 (IntAct) [PMID 29568061]; DHTKD1 (IntAct) [PMID 29568061]; DHX30 (IntAct) [PMID 29568061]; DLAT (IntAct) [PMID 29568061]; DLST (IntAct) [PMID 29568061]; DNAJA3 (IntAct) [PMID 29568061].
MGST3 interacts with DNAJC11 (IntAct/BioGRID) [PMID 29568061, 31536960]; DNM1L (IntAct/BioGRID) [PMID 29568061]; DUT (IntAct) [PMID 29568061]; ECH1 (IntAct) [PMID 29568061]; ECHS1 (IntAct) [PMID 29568061]; ECI2 (IntAct) [PMID 29568061]; EDNRA (BioGRID) [PMID 33961781]; EFNA2 (BioGRID) [PMID 33961781]; EHBP1 (IntAct/BioGRID) [PMID 29568061]; ELAC2 (IntAct) [PMID 29568061]; ELAVL1 (BioGRID) [PMID 19322201]; ERAL1 (IntAct) [PMID 29568061]; ERG28 (IntAct/BioGRID) [PMID 32296183]; ETFA (IntAct) [PMID 29568061]; ETFB (IntAct) [PMID 29568061]; EXD2 (IntAct/BioGRID) [PMID 29568061]; F10 (IntAct/HPRD) [PMID 16169070]; FAM3C (BioGRID) [PMID 22939629]; FAXDC2 (IntAct/BioGRID) [PMID 32296183]; FBF1 (IntAct/BioGRID) [PMID 26638075]; FFAR1 (BioGRID) [PMID 33961781]; FKBP8 (IntAct/BioGRID) [PMID 29568061]; FLAD1 (IntAct) [PMID 29568061]; FMC1 (IntAct) [PMID 29568061]; FUNDC2 (IntAct/BioGRID) [PMID 32296183].
MGST3 interacts with FXYD6 (IntAct/BioGRID) [PMID 32296183]; GADD45GIP1 (IntAct) [PMID 29568061]; GAPDHS (IntAct/BioGRID) [PMID 28514442, 33961781]; GATB (IntAct) [PMID 29568061]; GATC (IntAct) [PMID 29568061]; GATD3 (IntAct) [PMID 29568061]; GFM1 (IntAct) [PMID 29568061]; GIMAP1 (IntAct/BioGRID) [PMID 32296183]; GIMAP5 (IntAct/BioGRID) [PMID 32296183]; GK (IntAct/BioGRID) [PMID 29568061]; GLMN (IntAct/BioGRID) [PMID 28514442, 33961781]; GLRX5 (IntAct) [PMID 29568061]; GLS (IntAct) [PMID 29568061]; GLUD1 (IntAct) [PMID 29568061]; GOLGA3 (IntAct/BioGRID) [PMID 29568061]; GOLT1B (IntAct/BioGRID) [PMID 26496610]; GP5 (BioGRID) [PMID 33961781]; GPR152 (IntAct/BioGRID) [PMID 32296183]; GPX8 (IntAct/BioGRID) [PMID 32296183]; GRHL1 (IntAct) [PMID 35013237]; GRM2 (IntAct/BioGRID) [PMID 32296183]; GRPEL1 (IntAct) [PMID 29568061]; GRSF1 (IntAct) [PMID 29568061]; GTPBP10 (IntAct) [PMID 29568061]; GTPBP3 (IntAct) [PMID 29568061].
MGST3 interacts with GUF1 (IntAct) [PMID 29568061]; HADHA (IntAct/BioGRID) [PMID 29568061, 31536960]; HADHB (BioGRID) [PMID 31536960]; HAGH (IntAct/BioGRID) [PMID 29568061]; HARS2 (IntAct) [PMID 29568061]; HAVCR2 (BioGRID) [PMID 33961781]; HINT2 (IntAct) [PMID 29568061]; HK1 (IntAct/BioGRID) [PMID 29568061]; HK2 (IntAct/BioGRID) [PMID 29568061]; HMOX2 (IntAct/BioGRID) [PMID 32296183]; HNF4A (BIND) [PMID 14988562]; HRAS (IntAct/BioGRID) [PMID 28514442, 33961781]; HSD17B10 (IntAct) [PMID 29568061]; HSDL2 (IntAct) [PMID 29568061]; HSP90B1 (BioGRID) [PMID 31536960]; HSPA12A (IntAct/BioGRID) [PMID 28514442]; HSPA9 (IntAct) [PMID 29568061]; HYOU1 (IntAct/BioGRID) [PMID 29568061]; IARS2 (IntAct/BioGRID) [PMID 29568061]; IBA57 (IntAct) [PMID 29568061]; IDH3A (IntAct) [PMID 29568061]; IMMT (IntAct/BioGRID) [PMID 29568061]; IMPDH1 (BioGRID) [PMID 33961781]; IRF9 (BioGRID) [PMID 33961781]; ISCA1 (IntAct) [PMID 29568061].
MGST3 interacts with ITGAM (IntAct/BioGRID) [PMID 32296183]; KGD4 (IntAct) [PMID 29568061]; KIF14 (BioGRID) [PMID 31586073]; KIF20A (BioGRID) [PMID 31586073]; KLK8 (BioGRID) [PMID 33961781]; KRI1 (IntAct) [PMID 29568061]; LARP4 (IntAct/BioGRID) [PMID 29568061]; LARS2 (IntAct) [PMID 29568061]; LEMD1 (IntAct/BioGRID) [PMID 32296183]; LETM1 (IntAct) [PMID 29568061]; LGALS9 (BioGRID) [PMID 31995728]; LMNA (BioGRID) [PMID 24623722]; LONP1 (IntAct) [PMID 29568061]; LPAR2 (BioGRID) [PMID 33961781]; LPAR3 (IntAct/BioGRID) [PMID 32296183]; LRP10 (IntAct/BioGRID) [PMID 32296183]; LRPPRC (IntAct/BioGRID) [PMID 29568061, 31536960]; LYAR (IntAct) [PMID 29568061]; LYPLAL1 (IntAct) [PMID 29568061]; LYRM4 (IntAct) [PMID 29568061]; LYRM7 (IntAct) [PMID 29568061]; MALSU1 (IntAct) [PMID 29568061]; MAPT (IntAct) [PMID 35063084]; MAVS (IntAct/BioGRID) [PMID 29568061]; MCM2 (BioGRID) [PMID 25963833].
MGST3 interacts with ME2 (IntAct) [PMID 29568061]; MFF (IntAct/BioGRID) [PMID 29568061]; MGME1 (IntAct) [PMID 29568061]; MIP (IntAct/BioGRID) [PMID 32296183]; MMAB (IntAct) [PMID 29568061]; MRM1 (IntAct/BioGRID) [PMID 32296183]; MRM3 (IntAct) [PMID 29568061]; MRPL1 (IntAct) [PMID 29568061]; MRPL10 (IntAct) [PMID 29568061]; MRPL11 (IntAct) [PMID 29568061]; MRPL12 (IntAct) [PMID 29568061]; MRPL13 (IntAct) [PMID 29568061]; MRPL14 (IntAct) [PMID 29568061]; MRPL15 (IntAct) [PMID 29568061]; MRPL18 (IntAct) [PMID 29568061]; MRPL19 (IntAct) [PMID 29568061]; MRPL2 (IntAct) [PMID 29568061]; MRPL20 (IntAct) [PMID 29568061]; MRPL21 (IntAct) [PMID 29568061]; MRPL22 (IntAct) [PMID 29568061]; MRPL23 (IntAct) [PMID 29568061]; MRPL24 (IntAct) [PMID 29568061]; MRPL27 (IntAct) [PMID 29568061]; MRPL28 (IntAct) [PMID 29568061]; MRPL3 (IntAct) [PMID 29568061].
MGST3 interacts with MRPL32 (IntAct) [PMID 29568061]; MRPL37 (IntAct) [PMID 29568061]; MRPL38 (IntAct) [PMID 29568061]; MRPL39 (IntAct) [PMID 29568061]; MRPL4 (IntAct) [PMID 29568061]; MRPL40 (IntAct) [PMID 29568061]; MRPL41 (IntAct) [PMID 29568061]; MRPL42 (IntAct) [PMID 29568061]; MRPL43 (IntAct) [PMID 29568061]; MRPL44 (IntAct) [PMID 29568061]; MRPL45 (IntAct) [PMID 29568061]; MRPL46 (IntAct) [PMID 29568061]; MRPL47 (IntAct) [PMID 29568061]; MRPL48 (IntAct) [PMID 29568061]; MRPL49 (IntAct/BioGRID) [PMID 22939629, 29568061]; MRPL50 (IntAct) [PMID 29568061]; MRPL55 (IntAct) [PMID 29568061]; MRPL58 (IntAct) [PMID 29568061]; MRPL9 (IntAct) [PMID 29568061]; MRPS11 (IntAct) [PMID 29568061]; MRPS14 (IntAct) [PMID 29568061]; MRPS16 (IntAct) [PMID 29568061]; MRPS18A (IntAct) [PMID 29568061]; MRPS18B (IntAct) [PMID 29568061]; MRPS2 (IntAct) [PMID 29568061].
MGST3 interacts with MRPS21 (IntAct) [PMID 29568061]; MRPS22 (IntAct) [PMID 29568061]; MRPS23 (IntAct) [PMID 29568061]; MRPS24 (IntAct) [PMID 29568061]; MRPS25 (IntAct) [PMID 29568061]; MRPS26 (IntAct/BioGRID) [PMID 22939629, 29568061]; MRPS27 (IntAct) [PMID 29568061]; MRPS28 (IntAct) [PMID 29568061]; MRPS30 (IntAct) [PMID 29568061]; MRPS31 (IntAct) [PMID 29568061]; MRPS33 (IntAct) [PMID 29568061]; MRPS34 (IntAct) [PMID 29568061]; MRPS35 (IntAct) [PMID 29568061]; MRPS5 (IntAct) [PMID 29568061]; MRPS6 (IntAct) [PMID 29568061]; MRPS7 (IntAct) [PMID 29568061]; MRPS9 (IntAct) [PMID 29568061]; MT-CO2 (BioGRID) [PMID 31536960]; MTARC2 (IntAct/BioGRID) [PMID 29568061]; MTERF3 (IntAct) [PMID 29568061]; MTFR2 (IntAct/BioGRID) [PMID 29568061]; MTHFD1L (IntAct) [PMID 29568061]; MTHFD2 (IntAct) [PMID 29568061]; MTIF2 (IntAct) [PMID 29568061]; MTIF3 (IntAct/BioGRID) [PMID 32296183].
MGST3 interacts with MTNAP1 (IntAct) [PMID 29568061]; MTRF1L (IntAct) [PMID 29568061]; MYO1B (IntAct/BioGRID) [PMID 29568061]; NAAA (BioGRID) [PMID 33961781]; NCR3LG1 (BioGRID) [PMID 33961781]; NDUFA12 (IntAct) [PMID 29568061]; NDUFA13 (IntAct) [PMID 29568061]; NDUFA2 (IntAct) [PMID 29568061]; NDUFA5 (IntAct) [PMID 29568061]; NDUFA6 (IntAct) [PMID 29568061]; NDUFA7 (IntAct) [PMID 29568061]; NDUFA9 (IntAct/BioGRID) [PMID 29568061, 31536960]; NDUFAB1 (IntAct) [PMID 29568061]; NDUFAF1 (IntAct) [PMID 29568061]; NDUFAF2 (IntAct) [PMID 29568061]; NDUFAF4 (IntAct) [PMID 29568061]; NDUFAF5 (IntAct) [PMID 29568061]; NDUFAF7 (IntAct) [PMID 29568061]; NDUFS1 (IntAct) [PMID 29568061]; NDUFS2 (IntAct) [PMID 29568061]; NDUFS3 (IntAct/BioGRID) [PMID 29568061, 31536960]; NDUFS4 (IntAct/BioGRID) [PMID 22939629, 29568061]; NDUFS5 (IntAct) [PMID 29568061]; NDUFS6 (IntAct) [PMID 29568061]; NDUFS7 (IntAct/BioGRID) [PMID 29568061, 31536960].
MGST3 interacts with NDUFS8 (IntAct) [PMID 29568061]; NDUFV1 (IntAct/BioGRID) [PMID 29568061, 31536960]; NDUFV2 (IntAct) [PMID 29568061]; NEU1 (IntAct/BioGRID) [PMID 32296183]; NFS1 (IntAct) [PMID 29568061]; NGRN (IntAct) [PMID 29568061]; NHLRC2 (BioGRID) [PMID 30397336]; NINJ2 (IntAct/BioGRID) [PMID 32296183]; NIPSNAP1 (BioGRID) [PMID 31536960]; NIPSNAP2 (BioGRID) [PMID 31536960]; NKG7 (IntAct/BioGRID) [PMID 32296183]; NME2P1 (BioGRID) [PMID 33961781]; NME3 (IntAct/BioGRID) [PMID 29568061]; NME4 (IntAct) [PMID 29568061]; NMRAL1 (BioGRID) [PMID 31796584]; NMT1 (IntAct/BioGRID) [PMID 28514442, 33961781]; NMT2 (IntAct/BioGRID) [PMID 28514442, 33961781]; NOA1 (IntAct) [PMID 29568061]; NRG1 (BioGRID) [PMID 33961781]; NRM (IntAct/BioGRID) [PMID 32296183]; NSG1 (IntAct/BioGRID) [PMID 32296183]; NT5DC3 (IntAct) [PMID 29568061]; NUP107 (IntAct/BioGRID) [PMID 29568061]; NUP93 (IntAct/BioGRID) [PMID 29568061]; OCIAD1 (IntAct/BioGRID) [PMID 29568061].
MGST3 interacts with OCIAD2 (BioGRID) [PMID 31536960]; OGDH (IntAct) [PMID 29568061]; ONECUT1 (BIND) [PMID 14988562]; OXCT1 (IntAct) [PMID 29568061]; OXSM (IntAct) [PMID 29568061]; P4HA1 (IntAct/BioGRID) [PMID 29568061]; PAGE1 (IntAct/BioGRID) [PMID 32296183]; PDE12 (IntAct) [PMID 29568061]; PDHA1 (BioGRID) [PMID 31536960]; PDHB (BioGRID) [PMID 31536960]; PDIA4 (IntAct/BioGRID) [PMID 29568061]; PDK3 (IntAct) [PMID 29568061]; PEX5 (IntAct/BioGRID) [PMID 29568061]; PFKP (IntAct/BioGRID) [PMID 29568061]; PLD6 (IntAct/BioGRID) [PMID 29568061]; PLN (IntAct/BioGRID) [PMID 32296183]; PLP1 (IntAct/BioGRID) [PMID 32296183]; PLP2 (IntAct/BioGRID) [PMID 32296183]; PLPP4 (IntAct/BioGRID) [PMID 32296183]; PMPCA (IntAct) [PMID 29568061]; PMPCB (IntAct) [PMID 29568061]; PNPT1 (IntAct) [PMID 29568061]; POLDIP2 (IntAct) [PMID 29568061]; POLG (IntAct) [PMID 29568061]; PPA2 (IntAct) [PMID 29568061].
MGST3 interacts with PPIF (IntAct) [PMID 29568061]; PPP2R1A (BioGRID) [PMID 31536960]; PRDX3 (IntAct) [PMID 29568061]; PREPL (IntAct) [PMID 29568061]; PRKD1 (IntAct/BioGRID) [PMID 31980649]; PRKN (BioGRID) [PMID 35256949]; PRPF8 (BioGRID) [PMID 28515276]; PTCD1 (IntAct) [PMID 29568061]; PTCD3 (IntAct) [PMID 29568061]; PTPN1 (IntAct/BioGRID) [PMID 29568061]; PUS1 (IntAct) [PMID 29568061]; PYCR1 (IntAct) [PMID 29568061]; PYCR2 (IntAct) [PMID 29568061]; QRSL1 (IntAct) [PMID 29568061]; RAB5IF (BioGRID) [PMID 31536960]; RAMP3 (BioGRID) [PMID 33961781]; RAP1A (IntAct/BioGRID) [PMID 28514442]; RHOT2 (IntAct/BioGRID) [PMID 29568061]; RNF4 (BioGRID) [PMID 29180619]; RPN2 (IntAct/BioGRID) [PMID 29568061]; RRP1B (IntAct) [PMID 29568061]; RTN4IP1 (IntAct) [PMID 29568061]; S100A13 (IntAct/BioGRID) [PMID 28514442, 33961781]; SARS2 (IntAct) [PMID 29568061]; SCCPDH (BioGRID) [PMID 31536960].
MGST3 interacts with SCD (IntAct/BioGRID) [PMID 32296183]; SCN3B (IntAct/BioGRID) [PMID 32296183]; SDHA (IntAct) [PMID 29568061]; SDHB (IntAct) [PMID 29568061]; SEC16A (IntAct/BioGRID) [PMID 29568061]; SEC22B (IntAct/BioGRID) [PMID 32296183]; SGCA (BioGRID) [PMID 33961781]; SHMT2 (IntAct) [PMID 29568061]; SLC1A3 (IntAct/BioGRID) [PMID 32296183]; SLC25A1 (BioGRID) [PMID 31536960]; SLC25A11 (BioGRID) [PMID 31536960]; SLC25A20 (BioGRID) [PMID 31536960]; SLC2A1 (BioGRID) [PMID 33961781]; SLC2A5 (IntAct/BioGRID) [PMID 32296183]; SLC35A1 (IntAct/BioGRID) [PMID 32296183]; SLC39A4 (BioGRID) [PMID 33961781]; SLC39A9 (IntAct/BioGRID) [PMID 32296183]; SLC7A1 (IntAct/BioGRID) [PMID 32296183]; SLIRP (IntAct) [PMID 29568061]; SMCO4 (IntAct/BioGRID) [PMID 32296183]; SMCR8 (IntAct/BioGRID) [PMID 29568061]; SNAP47 (IntAct/BioGRID) [PMID 32296183]; SNORC (IntAct/BioGRID) [PMID 32296183]; SPPL2B (BioGRID) [PMID 33961781]; SPRYD4 (IntAct) [PMID 29568061].
MGST3 interacts with SSBP1 (IntAct) [PMID 29568061]; SSUH2 (BioGRID) [PMID 33961781]; STOML2 (IntAct) [PMID 29568061]; STX3 (IntAct/BioGRID) [PMID 32296183]; STX7 (IntAct/BioGRID) [PMID 32296183]; STX8 (IntAct/BioGRID) [PMID 32296183]; SUCLA2 (IntAct) [PMID 29568061]; SUCLG1 (IntAct) [PMID 29568061]; SUCLG2 (IntAct) [PMID 29568061]; SUPV3L1 (IntAct) [PMID 29568061]; SVIP (IntAct/BioGRID) [PMID 28514442]; SYAP1 (IntAct/BioGRID) [PMID 29568061]; SYS1 (IntAct/BioGRID) [PMID 32296183]; TACC1 (IntAct/BioGRID) [PMID 29568061]; TACO1 (IntAct) [PMID 29568061]; TDRKH (IntAct/BioGRID) [PMID 29568061]; TFAM (IntAct/BioGRID) [PMID 29568061, 31536960, 32296183]; TFRC (IntAct/BioGRID) [PMID 32296183]; TGOLN2 (BioGRID) [PMID 35696571]; THEM4 (IntAct) [PMID 29568061]; THG1L (IntAct) [PMID 29568061]; TIMM13 (IntAct/BioGRID) [PMID 29568061]; TIMM44 (IntAct) [PMID 29568061]; TMEM107 (IntAct/BioGRID) [PMID 32296183]; TMEM109 (IntAct/BioGRID) [PMID 32296183].
MGST3 interacts with TMEM120B (IntAct/BioGRID) [PMID 32296183]; TMEM140 (IntAct/BioGRID) [PMID 32296183]; TMEM184A (BioGRID) [PMID 33961781]; TMEM205 (BioGRID) [PMID 31536960]; TMEM229B (IntAct/BioGRID) [PMID 32296183]; TMEM60 (IntAct/BioGRID) [PMID 32296183]; TMEM72 (BioGRID) [PMID 33961781]; TMEM86B (IntAct/BioGRID) [PMID 32296183]; TMX2 (IntAct/BioGRID) [PMID 32296183]; TOMM22 (IntAct/BioGRID) [PMID 29568061, 31536960]; TOMM40 (IntAct/BioGRID) [PMID 29568061, 31536960]; TOMM5 (BioGRID) [PMID 31536960]; TOMM70 (IntAct/BioGRID) [PMID 29568061]; TOR1A (BioGRID) [PMID 33961781]; TP53BP1 (IntAct/BioGRID) [PMID 29568061]; TRMT10C (IntAct) [PMID 29568061]; TRMT11 (IntAct) [PMID 29568061]; TRMT1L (IntAct) [PMID 29568061]; TRMT5 (IntAct) [PMID 29568061]; TRMT61B (IntAct) [PMID 29568061]; TSFM (IntAct) [PMID 29568061]; TSPAN12 (IntAct/BioGRID) [PMID 32296183]; TSPAN15 (BioGRID) [PMID 33961781]; TSPAN17 (BioGRID) [PMID 33961781]; TSPAN2 (IntAct/BioGRID) [PMID 32296183].
MGST3 interacts with TSPAN33 (IntAct/BioGRID) [PMID 32296183]; TUBB4B (IntAct/BioGRID) [PMID 20360068]; UBE2O (BioGRID) [PMID 36273042]; UBIAD1 (IntAct/BioGRID) [PMID 32296183]; UBXN4 (IntAct/BioGRID) [PMID 29568061]; UFL1 (BioGRID) [PMID 32807901]; UNC50 (IntAct/BioGRID) [PMID 32296183]; UNK (BioGRID) [PMID 25737280]; UQCRC1 (BioGRID) [PMID 31536960]; UQCRC2 (BioGRID) [PMID 31536960]; UQCRQ (BioGRID) [PMID 31536960]; USP30 (IntAct/BioGRID) [PMID 29568061]; VAC14 (BioGRID) [PMID 33961781]; VAMP3 (IntAct/BioGRID) [PMID 32296183]; VAMP4 (IntAct/BioGRID) [PMID 32296183]; VAPA (IntAct/BioGRID) [PMID 26496610]; VARS2 (IntAct) [PMID 29568061]; VCP (BioGRID) [PMID 31536960]; VDAC1 (IntAct/BioGRID) [PMID 29568061]; VDAC2 (IntAct/BioGRID) [PMID 29568061, 31536960]; VDAC3 (BioGRID) [PMID 31536960]; VPS13D (IntAct/BioGRID) [PMID 29568061]; VWA8 (IntAct) [PMID 29568061]; WARS2 (IntAct) [PMID 29568061]; WDR41 (IntAct/BioGRID) [PMID 29568061].
MGST3 interacts with WIF1 (BioGRID) [PMID 33961781]; YARS2 (IntAct) [PMID 29568061]; YIF1A (IntAct/BioGRID) [PMID 32296183]; ZC3HAV1 (IntAct/BioGRID) [PMID 29568061]; ZFPL1 (IntAct/BioGRID) [PMID 32296183]; ZMPSTE24 (BioGRID) [PMID 22939629].